peptidase complex
Bos taurus, Gene Ontology annotations

A protein complex which is capable of peptidase activity.

Identifier: GO:1905368
Synonyms: protease complex
Parent terms: is a catalytic complex
Child terms with annotated genes: SAGA complex (19); m-AAA complex (3); serine-type peptidase complex (11); endopeptidase complex (74)
Aspect: cellular component
Evidence codes: IEA electronic annotation

Genes annotated directly: part of, IEA (4):
DMWD FAP USP1 WDR48

Further genes annotated to more specific terms (96):
- TAF6L (TATA-box binding protein associated factor 6 like)
- UBQLN4 (ubiquilin 4)
- PLAU (plasminogen activator, urokinase)
- A0A3Q1LX83
- ESPL1 (extra spindle pole bodies like 1, separase)
- PSMB10 (proteasome 20S subunit beta 10)
- PSMB11 (proteasome subunit beta 11)
- CAPNS1 (calpain small subunit 1)
- PSMC2 (proteasome 26S subunit, ATPase 2)
- SPG7 (SPG7 matrix AAA peptidase subunit, paraplegin)
- ATXN7L3 (ataxin 7 like 3)
- PSMA6 (proteasome 20S subunit alpha 6)
- LOC784572 (transcription factor SPT20 homolog)
- PSMD13 (proteasome 26S subunit, non-ATPase 13)
- PSMD7 (proteasome 26S subunit, non-ATPase 7)
- PSMA7 (proteasome 20S subunit alpha 7)
- PSMD3 (proteasome 26S subunit, non-ATPase 3)
- PSME1 (proteasome activator subunit 1)
- PSMA2 (proteasome 20S subunit alpha 2)
- E1BJ71
- PRICKLE1 (prickle planar cell polarity protein 1)
- PSMB1 (proteasome 20S subunit beta 1)
- E1BNS4
- PSMD9 (proteasome 26S subunit, non-ATPase 9)
- PSMC5 (proteasome 26S subunit, ATPase 5)
- PSMD11 (proteasome 26S subunit, non-ATPase 11)
- PSMB4 (proteasome 20S subunit beta 4)
- PSMB8 (proteasome 20S subunit beta 8)
- PSMA5 (proteasome 20S subunit alpha 5)
- ENY2 (ENY2 transcription and export complex 2 subunit)
- TAF6 (TATA-box binding protein associated factor 6)
- TADA3 (transcriptional adaptor 3)
- PSMD10 (proteasome 26S subunit, non-ATPase 10)
- PSMC3 (proteasome 26S subunit, ATPase 3)
- LOC101906592 (transcription initiation factor TFIID subunit 12-like)
- PSMD14 (proteasome 26S subunit, non-ATPase 14)
- PSMA3 (proteasome 20S subunit alpha 3)
- PSMB3 (proteasome 20S subunit beta 3)
- SPCS3 (signal peptidase complex subunit 3)
- PSMB2 (proteasome 20S subunit beta 2)
- SEM1 (SEM1 26S proteasome subunit)
- PSMC6 (proteasome 26S subunit, ATPase 6)
- PSME3 (proteasome activator subunit 3)
- KAT2A (lysine acetyltransferase 2A)
- PSMD2 (proteasome 26S subunit ubiquitin receptor, non-ATPase 2)
- UBR1 (ubiquitin protein ligase E3 component n-recognin 1)
- PSMD5 (proteasome 26S subunit, non-ATPase 5)
- PMPCA (peptidase, mitochondrial processing subunit alpha)
- PSMB5 (proteasome 20S subunit beta 5)
- PSMA8 (proteasome 20S subunit alpha 8)
- SPCS1 (signal peptidase complex subunit 1)
- PSMB6 (proteasome 20S subunit beta 6)
- PSMD8 (proteasome 26S subunit, non-ATPase 8)
- AFG3L2 (AFG3 like matrix AAA peptidase subunit 2)
- SUPT3H (SPT3 homolog, SAGA and STAGA complex component)
- PIGS (phosphatidylinositol glycan anchor biosynthesis class S)
- VCP (valosin containing protein)
- PSMC4 (proteasome 26S subunit, ATPase 4)
- PSMD1 (proteasome 26S subunit, non-ATPase 1)
- SPCS2 (signal peptidase complex subunit 2)
- PSMB7 (proteasome 20S subunit beta 7)
- PSMA4 (proteasome 20S subunit alpha 4)
- TAF5L (TATA-box binding protein associated factor 5 like)
- A0A3Q1MBI9
- AFG3L1 (AFG3 like matrix AAA peptidase subunit 1)
- LOC781197 (signal peptidase complex subunit 1)
- IMMP2L (inner mitochondrial membrane peptidase subunit 2)
- PSMD6 (proteasome 26S subunit, non-ATPase 6)
- TADA1 (transcriptional adaptor 1)
- PSMB9 (proteasome 20S subunit beta 9)
- ADRM1 (ADRM1 26S proteasome ubiquitin receptor)
- FADD (Fas associated via death domain)
- CASP2 (caspase 2)
- PSMD4 (proteasome 26S subunit ubiquitin receptor, non-ATPase 4)
- PSME4 (proteasome activator subunit 4)
- PIGT (phosphatidylinositol glycan anchor biosynthesis class T)
- PSMA1 (proteasome 20S subunit alpha 1)
- PSME2 (proteasome activator subunit 2)
- USP22 (ubiquitin specific peptidase 22)
- CASP9 (caspase 9)
- SUPT7L (SPT7 like, STAGA complex subunit gamma)
- SEC11C (SEC11 homolog C, signal peptidase complex subunit)
- SGF29 (SAGA complex associated factor 29)
- TAF12 (TATA-box binding protein associated factor 12)
- PLAUR (plasminogen activator, urokinase receptor)
- SUPT20H (SPT20 homolog, SAGA complex component)
- SEC11A (SEC11 homolog A, signal peptidase complex subunit)
- PIGU (phosphatidylinositol glycan anchor biosynthesis class U)
- PSMD12 (proteasome 26S subunit, non-ATPase 12)
- TAF9 (TATA-box binding protein associated factor 9)
- CFLAR (CASP8 and FADD like apoptosis regulator)
- PMPCB (peptidase, mitochondrial processing subunit beta)
- PIGK (phosphatidylinositol glycan anchor biosynthesis class K)
- UQCRC1 (ubiquinol-cytochrome c reductase core protein 1)
- GPAA1 (glycosylphosphatidylinositol anchor attachment 1)
- MBL2 (mannose binding lectin 2)
